# Mitochondrial Matrix (GO:0005759)

Organism: Homo sapiens
Source: Enrichr library GO Cellular Component 2026
Set type: genes annotated to a Gene Ontology cellular component
Resource: http://www.geneontology.org/

Genes (432):
AADAT, AASS, ABAT, ABCE1, ABHD10, ABHD11, ACAA2, ACAD10, ACAD8, ACADL, ACADM, ACADS, ACADSB, ACADVL, ACAT1, ACO2, ACOT11, ACOT2, ACOT9, ACP6, ACSF2, ACSF3, ACSM1, ACSM2A, ACSM2B,
ACSM3, ACSM4, ACSM5, ACSM6, ACSS1, ACSS2, ACSS3, ADHFE1, ADPRS, AGXT2, AK3, AK4, AKR1B15, ALAS1, ALAS2, ALDH18A1, ALDH1B1, ALDH1L2, ALDH2, ALDH4A1, ALDH5A1, ALDH6A1, ALDH7A1, ALKBH1, ALKBH7,
AMT, ANGEL1, ANGEL2, ARG2, ARHGAP11B, ARL2, ARL2BP, ASPNAT, ATP5F1A, ATP5F1B, ATP5F1C, ATP5F1D, ATP5F1E, ATP5PB, ATXN3, AUH, AURKAIP1, BCAT2, BCKDHA, BCKDHB, BCKDK, BCO2, BDH1, BLOC1S1, BOLA3,
BTD, C1QBP, CA5A, CA5B, CASQ1, CBR4, CCAR2, CCNB1, CDK1, CDK5RAP1, CDKN2A, CLPP, CLPX, CMC1, COASY, COQ5, CPS1, CS, CSKMT, CYP11A1, CYP27A1, D2HGDH, DARS2, DBT, DECR1,
DGLUCY, DGUOK, DHFR2, DHTKD1, DHX30, DLAT, DLD, DLST, DMGDH, DNAJA3, DNAJC15, DNAJC19, ECH1, ECHS1, ECI1, ELAC2, ERAL1, ERBB4, ETFA, ETFB, ETFBKMT, ETHE1, ETNPPL, EXOG, FAHD1,
FARS2, FASTK, FASTKD1, FASTKD2, FASTKD3, FASTKD4, FASTKD5, FDPS, FDX1, FDX2, FDXR, FH, FLAD1, FOXO3, FOXO3B, FPGS, FTMT, FXN, GADD45GIP1, GARS1, GCDH, GCSH, GFM1, GFM2, GLDC,
GLRX5, GLS, GLS2, GLUD1, GLYAT, GOT2, GPT2, GPX1, GRPEL1, GRPEL2, GRSF1, GSR, GSTK1, GSTZ1, GTPBP10, HADH, HAGH, HARS2, HIBADH, HIBCH, HMGCL, HMGCS2, HOGA1, HPDL, HSD17B10,
HSD17B8, HSPA9, HSPD1, HSPE1, HTD2, HYKK, IARS2, IBA57, IDH2, IDH3A, IDH3B, IDH3G, ISCA1, ISCA2, ISCU, IVD, KARS1, LACTB2, LARS2, LDHAL6B, LIAS, LIG3, LIPT1, LIPT2, LONP1,
LRPPRC, LRRK2, LYRM4, LYRM7, MAIP1, MALSU1, MARS2, MCAT, MCCC1, MCCC2, MCEE, MDH2, ME2, ME3, MECR, METTL15, METTL17, METTL4, METTL8, MGME1, MIEF1, MLYCD, MMAA, MMAB, MMUT,
MOCS1, MPST, MRM1, MRM2, MRM3, MRPL11, MRPL12, MRPL13, MRPL18, MRPL20, MRPL28, MRPL32, MRPL34, MRPL35, MRPL37, MRPL39, MRPL40, MRPL43, MRPL48, MRPL49, MRPL51, MRPL57, MRPL58, MRPL9, MRPS10,
MRPS12, MRPS14, MRPS15, MRPS2, MRPS22, MRRF, MSRA, MT-CO2, MTERF1, MTERF2, MTERF3, MTERF4, MTG1, MTG2, MTHFD1L, MTHFD2, MTHFD2L, MTHFS, MTIF2, MTPAP, MTRES1, MTRF1, MTRF1L, MTRFR, MYG1,
NADK2, NAGS, NAXD, NAXE, NDUFA9, NDUFAB1, NDUFAF7, NDUFAF8, NDUFB8, NDUFS1, NDUFS2, NDUFS3, NDUFS7, NDUFS8, NEURL4, NFS1, NFU1, NGRN, NIPSNAP1, NIPSNAP2, NME4, NME6, NMNAT3, NOA1, NR3C1,
NRDC, NSUN3, NSUN4, NT5M, NUBPL, NUDT1, NUDT13, NUDT2, NUDT9, OAT, OGDH, OGDHL, OGG1, OSGEPL1, OTC, OXA1L, OXCT1, OXCT2, OXSM, PABPC5, PAM16, PC, PCCA, PCCB, PCK2,
PDE12, PDE2A, PDHA1, PDHA2, PDHB, PDHX, PDK1, PDK2, PDK3, PDK4, PDP1, PDP2, PDPR, PDSS1, PDSS2, PGK1, PGS1, PHYKPL, PIN4, PITRM1, PMPCA, PMPCB, PNPT1, POLDIP2, POLG,
POLG2, POLRMT, PPA2, PPM1K, PPTC7, PRDX3, PRDX5, PRIMPOL, PRKACA, PRORP, PTCD1, PTCD3, PUS1, PUSL1, PYCR1, PYROXD2, QARS1, RARS2, RBFA, RCC1L, REXO2, RIDA, RNASEH1, RNASEL, RPS3,
RPUSD3, RPUSD4, RTN4IP1, SARDH, SARS2, SDHA, SDHAF1, SDHAF3, SDHAF4, SDHB, SHMT2, SIRT3, SIRT4, SIRT5, SLIRP, SMDT1, SOD1, SOD2, SPATA18, SSBP1, STAR, SUCLA2, SUCLG1, SUCLG2, SUOX,
SUPV3L1, TAMM41, TEFM, TFAM, TFB1M, TFB2M, THEM4, THEM5, TIMM44, TK2, TMLHE, TOP3A, TP53AIP1, TRAP1, TRIT1, TRMT10C, TRMT2B, TRMT5, TRMT61B, TRNT1, TRUB2, TST, TWNK, TXN2, TXNRD2,
TYMS, UQCC2, UQCRFS1, WARS2, YARS2, YRDC, YWHAG
